Pithecopus hypochondrialis: curated Gene Ontology annotations
Source: UniProt-GOA
Evidence codes: EXP inferred from experiment; IDA direct assay; ND no data

extracellular region (cellular component, GO:0005576)
- psn7 (Phylloseptin-H5): located in, EXP PMID:16963159; located in, EXP PMID:16713656
- P84596 (Dermaseptin-H3): located in, EXP PMID:16963159; located in, EXP PMID:16844081
- P86921 (Hyposin-H6): located in, IDA PMID:23029273
- psn-11 (Phylloseptin-H9): located in, EXP PMID:16713656
- psn1 (Phylloseptin-H1): located in, EXP PMID:15752569
- P84597 (Dermaseptin-H1): located in, EXP PMID:16844081
- P84880 (Dermaseptin-H9): located in, EXP PMID:16844081
- psn6 (Phyllospetin-H4): located in, EXP PMID:15752569
- psn3 (Phyllospetin-H3): located in, EXP PMID:15752569
- psn2 (Phylloseptin-H2): located in, EXP PMID:15752569; located in, EXP PMID:16713656
- P84598 (Dermaseptin-H5): located in, EXP PMID:16844081
- L0P402 (Medusin-H1): located in, EXP PMID:23415652
- psn-8 (Phylloseptin-H6): located in, EXP PMID:16713656
- psn-10 (Phylloseptin-H8): located in, EXP PMID:16713656
- P84600 (Dermaseptin-H7): located in, EXP PMID:16844081
- P85165 (Bradykinin-potentiating peptide Phypo Xa): located in, EXP PMID:17098329
- P84599 (Dermaseptin-H6): located in, EXP PMID:16844081
- P84899 ([Val1,Thr6]-bradykinyl-Gln,Ser): located in, EXP PMID:16797783; located in, EXP PMID:24394432
- DMP-PH (Dermaseptin-PH): located in, EXP PMID:31635388
- psn-9 (Phylloseptin-H7): located in, EXP PMID:16713656
- P84601 (Dermaseptin-H8): located in, EXP PMID:16844081

molecular_function (molecular function, GO:0003674)
- P84880: enables, ND

defense response to Gram-negative bacterium (biological process, GO:0050829)
- P86921: involved in, IDA in interaction with taxon 53413 PMID:23029273

killing of cells of another organism (biological process, GO:0031640)
- P86921: involved in, IDA in interaction with taxon 53413 PMID:23029273
